# rRNA processing (GO:0006364)

Organism: Caenorhabditis elegans
Source: WormEnrichr library GO Biological Process GeneRIF Predicted zscore
Set type: genes predicted for the term from their co-expression with genes already linked to it

Genes (200):
aap-1, apc-1, apc-17, aspm-1, athp-2, atl-1, atm-1, B0001.2, B0250.7, bath-11, bath-14, bath-3, bath-34, bath-7, bltp-2, bmk-1, brap-2, brf-1, btf-1, C06A5.3, C09D4.4, C16C8.21, C17G10.1, C18H2.2, C24H12.4,
C30G12.6, C32D5.10, C37H5.5, C50F2.2, cars-2, catp-8, cdk-11.1, chd-1, citk-2, clk-2, clsp-1, cyk-3, dars-2, dcaf-1, dcr-1, ddb-1, ddx-10, ddx-19, ddx-27, dis-3, dkc-1, dog-1, dom-3, drh-3, duo-1,
duo-2, ego-1, elpc-1, emb-30, evl-14, F01G4.4, F13H8.2, F52C6.3, F53F4.11, F54B3.1, F55A11.4, F55A3.7, F55F8.2, F56G4.6, F57C9.4, F59A3.2, F59H6.2, fbxa-117, fbxa-118, fbxa-193, fbxa-197, fbxa-198, fbxa-203, fbxc-43, fcd-2,
fnci-1, gcn-2, gei-6, gldr-2, gon-4, gro-1, heri-1, him-1, hrpk-2, htp-3, ints-2, ints-4, jmjd-1.2, K05C4.5, K06B9.4, K07F5.14, K10C3.5, krr-1, let-716, M162.9, mel-28, mes-3, mes-4, met-2, mog-7,
morc-1, mre-11, msh-5, msh-6, mtcu-2, mtk-1, mtr-4, mut-7, nath-10, nefr-1, nfi-1, nfx-1, nmy-2, nol-10, nol-14, nol-56, nol-58, npp-15, npp-21, npp-6, nrde-1, nrde-2, nucl-1, parn-1, phka-1,
pole-1, polq-1, pro-1, pro-2, prp-3, puf-12, R02F2.7, R05D3.12, R119.1, rad-50, rbd-1, rde-1, rha-2, rmh-1, rod-1, rpc-1, rpoa-2, rrf-3, rtel-1, sart-3, scc-1, scc-3, set-5, sin-3, smc-3,
smc-4, smc-5, smc-6, smg-3, smgl-1, smgl-2, snpc-1.4, snpc-4, spd-5, spr-5, srfb-1, T11G6.5, T14B4.1, T26A5.2, T26A5.6, taf-1, tag-151, tbcd-1, teg-4, thoc-2, tim-1, toe-1, trr-1, ttc-4, ubr-4,
usp-48, utp-14, utp-20, vps-8, wrn-1, xnp-1, Y32B12B.2, Y45F10D.7, Y46E12BL.2, Y48G1BM.8, Y50D4A.1, Y53C12B.1, Y54E5B.2, Y57A10A.4, Y61A9LA.10, Y71H2B.11, ythc-2, zhit-3, zim-3, ZK1127.5, ZK686.2, ZK809.5, ztf-1, ztf-8, zyg-9
